# embryonic garland cell

Organism: Drosophila melanogaster
Source: Alliance of Genome Resources curated wild-type expression

Garland cell of the embryo. This cell is mononucleate, fusing with another embryonic garland cell between stages 13 and 16 to generate the binucleate cells seen in the larva (Zhuang et al., 2009).

Genes expressed here (5):
- scramb2 (scramblase 2): (embryonic stage 16, RNA in situ) PMID:38878170
- Amph (Amphiphysin): (embryonic stage 15, immunohistochemistry) PMID:11748137
- scramb1 (scramblase 1): (embryonic stage 15, RNA in situ) PMID:38878170
- sns (sticks and stones): (embryonic stage 13, immunohistochemistry) PMID:19515699; (embryonic stage 13, in situ reporter) PMID:19515699; 4 more
- kirre (kin of irre): (embryonic stage 14, RNA in situ) PMID:10943839; (dorsal closure stage, RNA in situ) PMID:10943839; 8 more

Identifier: FBbt:00005704
Parent terms: is a garland cell; is a head mesoderm derivative
